protein localization to mitotic spindle
Rattus norvegicus, Gene Ontology annotations

A process in which a protein is transported to, or maintained in, a location within a mitotic spindle.

Identifier: GO:1902480
Synonyms: protein localisation in mitotic spindle; protein localisation to mitotic spindle; protein localization in mitotic spindle
Parent terms: is a protein localization to microtubule cytoskeleton
Aspect: biological process
Evidence codes: IBA biological aspect of ancestor; IEA electronic annotation; ISO sequence orthology

Genes annotated directly (2):
- Mapre1 (microtubule-associated protein, RP/EB family, member 1): involved in, ISO
- Sack1d (scaffolding CK1 anchoring protein D): involved in, IBA; IEA; ISO
